# GO0046688 response to copper ion

Organism: Mus musculus
Source: miEAA, miRWalk GO mature

microRNAs (9):
mmu-miR-124-3p, mmu-miR-223-3p, mmu-miR-15a-5p, mmu-miR-301b-3p, mmu-miR-425-5p, mmu-miR-758-3p, mmu-miR-149-5p, mmu-miR-9-5p, mmu-miR-340-5p
